Organism: Mus musculus
Source: Mouse Genome Informatics, Mammalian Phenotype annotations of single-gene genotypes

Genes whose perturbation gives this phenotype (19):
- Nprl3 (nitrogen permease regulator-like 3): Nprl3<tm1.1Drhi>/Nprl3<tm1.1Drhi> PMID:22538705
- Myh10 (myosin, heavy polypeptide 10, non-muscle): Myh10<tm3.1Rsad>/Myh10<tm3.1Rsad> PMID:24825879; Myh10<tm3.1Rsad>/Myh10<+> PMID:24825879
- Slc5a7 (solute carrier family 5 (choline transporter), member 7): Slc5a7<tm1a(KOMP)Wtsi>/Slc5a7<tm1a(KOMP)Wtsi>
- Apob (apolipoprotein B): Apob<tm4Sgy>/Apob<tm4Sgy> PMID:9502790
- Cfap53 (cilia and flagella associated protein 53): Cfap53<em1(IMPC)Wtsi>/Cfap53<em1(IMPC)Wtsi>
- Sh3pxd2a (SH3 and PX domains 2A): Sh3pxd2a<tm1b(EUCOMM)Wtsi>/Sh3pxd2a<tm1b(EUCOMM)Wtsi>
- Slit3 (slit guidance ligand 3): Slit3<tm1Dor>/Slit3<tm1Dor> PMID:12702769; Slit3<tm1.1Dor>/Slit3<tm1.1Dor> PMID:12702769
- Shroom3 (shroom family member 3): Shroom3<Gt(ROSA53)Sor>/Shroom3<Gt(ROSA53)Sor> PMID:10589677
- Zmynd11 (zinc finger, MYND domain containing 11): Zmynd11<em1(IMPC)Wtsi>/Zmynd11<em1(IMPC)Wtsi>
- D930028M14Rik (RIKEN cDNA D930028M14 gene): D930028M14Rik<tm1a(EUCOMM)Wtsi>/D930028M14Rik<tm1a(EUCOMM)Wtsi>
- Atp11a (ATPase, class VI, type 11A): Atp11a<tm1a(KOMP)Wtsi>/Atp11a<tm1a(KOMP)Wtsi>
- Ltap1 (lipid transport auxiliary protein 1): 4933434E20Rik<tm1a(EUCOMM)Wtsi>/4933434E20Rik<tm1a(EUCOMM)Wtsi>
- Exoc3l2 (exocyst complex component 3-like 2): Exoc3l2<tm1b(KOMP)Wtsi>/Exoc3l2<tm1b(KOMP)Wtsi>
- Pth1r (parathyroid hormone 1 receptor): Pth1r<tm1a(EUCOMM)Hmgu>/Pth1r<tm1a(EUCOMM)Hmgu>
- Slc25a20 (solute carrier family 25 (mitochondrial carnitine/acylcarnitine translocase), member 20): Slc25a20<tm1a(EUCOMM)Wtsi>/Slc25a20<tm1a(EUCOMM)Wtsi>
- Psph (phosphoserine phosphatase): Psph<tm1a(EUCOMM)Hmgu>/Psph<tm1a(EUCOMM)Hmgu>
- Traf6 (TNF receptor-associated factor 6): Traf6<tm2a(EUCOMM)Wtsi>/Traf6<tm2a(EUCOMM)Wtsi>
- Nxn (nucleoredoxin): Nxn<tm1b(EUCOMM)Wtsi>/Nxn<tm1b(EUCOMM)Wtsi>
- Crim1 (cysteine rich transmembrane BMP regulator 1): Crim1<em1(IMPC)Wtsi>/Crim1<em1(IMPC)Wtsi>

Phenotype: herniated liver
protrusion of any portion of the liver from its normal anatomical position
Identifier: MP:0010912
Synonyms: hepatic herniation; liver hernia
Parent terms: is a abnormal liver morphology
